Organism: Macaca mulatta
Source: Gene Ontology annotations
Aspect: biological process
Evidence codes: IEA electronic annotation

Genes annotated directly: involved in, IEA (5):
- AQP2 (aquaporin 2)
- CALB1 (calbindin 1)
- PKD1 (polycystin 1, transient receptor potential channel interacting)
- PTCH1 (patched 1)
- SHH (sonic hedgehog signaling molecule)

GO term: metanephric collecting duct development
The process whose specific outcome is the progression of a collecting duct in the metanephros over time, from its formation to the mature structure. The collecting duct responds to vasopressin and aldosterone to regulate water, electrolyte and acid-base balance. The collecting duct is the final common path through which urine flows before entering the ureter and then emptying into the bladder.
Identifier: GO:0072205
Parent terms: is a collecting duct development; part of metanephros development
